dorsal part of m2A
Mus musculus, Enrichr library Allen Brain Atlas

Set type: genes expressed above or below the brain average in a brain structure
Resource: http://www.brain-map.org/

Up-regulated or higher (301):
1700024G13Rik, Aass, Acrv1, Adam29, Adamts10, Adamts20, Adh4, Agbl5, Ahctf1, Ak7, Aldh4a1, Aldob, Amn1, Angptl4, Ankrd2, Ankrd39, Ap1s2, Hap1, Apoe, Arhgap5, Arl10, Armc2, Asb14, Asb4, Asl,
Ate1, Axin2, Bace2, Batf3, Bicd2, Bmf, Bmp4, Bnc2, C16ORF46, C17ORF104, C17ORF97, C1ORF189, C20ORF96, C2ORF40, C2ORF70, C2ORF73, C4ORF46, C9ORF117, Ca9, Cachd1, Cacna1s, Cartpt, Casp8, Ccdc180, Ccdc78,
Ccl1, Ccl28, Ccn5, Ccnl1, Cd83, Cd9, Cdhr4, Cfap100, Chsy1, Cldn7, Clpb, Clu, Cnn3, Col11a1, Col15a1, Col16a1, Col18a1, Cr1l, Cubn, Cul7, Cxcr4, CYP2F1, CYP2J2, Cyth4, D2hgdh,
Ddc, Ddr1, Dlec1, Dmbx1, Dnai3, Dnali1, Dok2, Drc11, Drc2, Dusp11, Dusp2, Dync2h1, Dynlrb2, Dynlt4, Dzip3, Efhc1, Efhc2, Elp3, Elp4, Enkur, Entpd1, Entpd2, Epha8, Fads2, Fam149a,
Fam174a, Fbxl13, Fbxo4, Ffar2, Fgfr3, Flnc, Fmo5, Foxj1, Frmd4a, Frmpd2, Fxr2, Fxyd6, Gen1, Gja1, Glra3, Got1l1, Gp1bb, Gpc5, Gpr171, Grem2, Grm7, Gsto2, Ngb, Gzma, H2ac15,
Hacd4, Hcrtr2, Helt, Higd1c, Hoxb13, Icmt, Ift81, Il18rap, Itih3, Jph2, Kat8, Kcnmb1, KIAA1024L, KIAA1407, Krt39, Krtcap3, Lamp3, Lcn9, Lctl, Ldlrad3, Lef1, Lfng, Lif, Lig4, Lims2,
Lipc, Lipt1, LOC728763, Lrit2, Lrrc36, Lrrc43, Lrrc46, Ly6g6d, Mab21l1, Mapk15, MGC50722, Mill2, Miox, Mis18bp1, Mlf1, Mmachc, Mmp27, Mybph, Mycbpap, Myo7a, Nap1l5, Ndrg2, Nnat, Nnmt, Npff,
Npm3, Nr2f2, Nubp2, Odad1, Ogfod1, Onecut1, Oprl1, Or10q1, OR13C8, Or1n2, Or4d6, Or51e1, Paqr6, Pdk3, Pdlim4, Pik3c2a, Pkia, Plk5, Plscr5, Pou4f1, Ppil6, Prdx6, Prmt2, Prr18, Ptprm,
Rab9b, Rarres2, Rasip1, Rassf9, Rdh10, Rdh12, Renbp, Rfx7, Rgma, Rgs9bp, Rhbdd2, Rhbg, Riok1, Rnase12, Rpl10, Rwdd2a, Rxfp3, Scamp4, Scgn, Sema3f, Sema6a, Septin5, Serpine2, Serpinf1, Serpinh1,
Sfxn4, Sh3yl1, Sit1, Slc10a6, Slc18a2, Slc1a6, Slc25a18, Slc25a41, Slc26a3, Slc26a5, Slc2a2, Slc2a4, Slc35a5, Slc35d2, Slc35e4, Slc40a1, Slc6a11, Slc6a4, Slc8a3, Slco4c1, Spag5, Spag6, Spag8, Spata18, Spink1,
Srebf1, Srfbp1, Srpk3, Stoml3, Susd2, Tac2, Tas1r1, Tbkbp1, Tcf7l2, Tekt1, Tfcp2l1, Tfpi, Th, Tlcd4, Tm4sf1, Tmco1, Tmem117, Tmem190, Tmem204, Tmem212, Trim21, Trim66, Tsnaxip1, Ttc12, Ttc16,
Ttf2, Ttll10, Ttll8, Tuba1a, Twist2, Ube2e1, Ubl4b, Vapb, Vim, Vwa3a, Vwa5b2, Wbp2nl, Wfdc9, Wls, Wwp2, Xylb, Zbtb2, Zbtb7b, Zcchc12, Zfp551, Zfyve16, Zmym6, Zmynd10, ZNF358, ZNF773,
Zp2

Down-regulated or lower (300):
Ppp1r9b, Mmp21, Cul4a, Klf3, Tesk2, Cxcr3, Gstm4, Usp1, Sycp1, Acot9, Cep290, Azin1, Apoc4, Gcat, Il12rb2, Gip, Zscan20, Gpr143, Lin54, Tdrd9, Papss1, Rhoh, Tmem161b, Eda2r, Nudt17,
Atp6v0a4, Fam151b, C10ORF32, Mettl6, C1ORF210, Gstk1, Cntd1, Hs1bp3, Grhl1, Hyal3, Rabgef1, Utp4, Cdk5rap1, CYP3A5, Krt24, Pcdhb15, Ncstn, Luc7l, Diaph3, Gltpd2, Cuzd1, Tnni2, Mark2, Txnrd2, Tbx2,
Rab32, SI, Mrpl43, C2ORF47, Exosc6, Klk7, C1ORF53, Adam21, Wdr41, Vrk2, Bud23, Naf1, Cldn17, Plin1, Mylk4, Tlcd3a, Reep6, Xcr1, Abra, Upp1, Nmrk1, Nudt22, Lcmt2, Mboat1, Sec16b,
Scmh1, C7ORF34, Slc25a45, Pgm5, Cimap1d, Nars2, Clca1, Atf6, Acy3, Sugt1, Comt, GZMH, Rftn2, Prkg2, Lpin3, C1ORF100, Efl1, Cd7, TAS2R60, B9d1, Otop3, Nol11, Ppat, Tstd1, Olfml2b,
Spata21, Pola1, Rps6kb1, Fam167b, C17ORF99, Rcc1l, Prrt4, Arid3a, Antxrl, Igfals, Gbp7, C16ORF93, Slc25a20, Bend3, C6ORF201, Arf6, Bik, Smyd4, Lbr, Mmp13, Rexo2, Mcee, Cyp2u1, Rpap2, Nmt2,
TSSK1B, Hars2, Zcrb1, Ppfia2, Slc45a2, Cgrrf1, Mrgprx3-ps, Prkd3, Mcrs1, Mnd1, Foxr2, Klk8, C2cd4c, Dmbt1, Retreg1, Mgst2, Ddah2, Myoz1, Pde6h, Coq10b, Sptlc1, Mmp20, Morc1, Tgm6, Asb12,
Slc75a1, Or4b1, Ikbkb, Elovl3, Slc4a11, Egln3, Siglecl1, Adamts7, Proz, Mrpl12, Zcchc24, Pabpc4, Mmp19, Ctla4, Dvl2, Fbxl20, Lenep, Nhej1, Wdr17, Pdss2, Adgrg4, Zkscan3, Tinagl1, Otol1, Nfkb1,
LTO1, Pnpla1, Catsperb, Ankar, Bmp8a, Dmrt2, Sesn2, Tap1, Serpina6, Mlec, Dydc1, Ift122, Cstf2t, Or13j1, Lrrc61, Cndp2, Heyl, Fgf3, Prkd1, Kcnk15, SLFN12L, OR11A1, Acsm3, Pdzk1, Noazfp,
Tmem116, Prr15, Rbm22, Lefty1, Gfra4, Aldh16a1, C11ORF24, Jaml, Sars2, A3galt2, Fbrs, Nanp, Calr3, Zdhhc18, Ankrd22, C1ORF35, Plag1, Pwp1, Zfp507, Phtf2, C15ORF48, Rbak, Lyrm2, Orc5, Klhl24,
Xrcc6, Pax2, Psmb7, Med7, Ctse, C1ORF158, Insrr, Sytl5, Krcc1, Chrna3, Evi2b, Sftpa1, Krt80, Tbl3, Ttc13, Nmi, Cryba1, Lonp1, Ece1, Fam13c, Rbp4, Atp6v1b1, Arhgap24, Timm50, Sra1,
Pdzk1ip1, C1ORF68, Cmpk1, Il6ra, Ripply2, S100a14, Prmt6, Armcx5, Gpr4, Septin6, C11ORF49, Oc90, Vill, Mettl13, Mrpl33, Zdhhc19, Thnsl2, Or2v2, Lsm11, Ncf1, Herpud2, C3ORF70, Foxf1, Poll, Bche,
Arhgap30, Kcnrg, Eif6, Sycn, Dnajb11, Dars2, Bcl2l13, Eif3b, Lum, C12ORF71, Tmtc1, Arb2a, Pgls, Isx, Aste1, Bcl7c, Fkbp14, Ibtk, Cavin2, Nalcn, Etv2, Slc7a10, Rapgef3, Smad4, Clip1
